Organism: Danio rerio
Source: FishEnrichr library Phenotype GeneRIF Predicted zscore
Set type: genes predicted for the term from their co-expression with genes already linked to it

Genes (70):
ascl1a ascl1b atoh1a cav3 ccndx cdh6 cdkn1ca cep131 chrnd cldnk cnbpb cyp26c1 dbx1b dla dld draxina ebf2 ebf3a egfl6 elocb en2a evx2 ewsr1a fzd3a gap43
get1 gja2 her12 her2 her8a hoxb8a hoxc9a hoxd4a hsp90aa1.2 irx3a isl1a isl2a jam2a kdm1a lfng mdka meis3 meox1 nes nkx6-1 nkx6-2 nr2e1 nrarpb olig4 otpa
otpb pax3b pdcd4b pitx3 pou3f2b ppp1r14aa prdm12b ptmaa ptmab rpl36 six3b smyd1b sox21a sox9b sp9 tbx2a tnnt2c tnnt3a vim zeb2a

Set: ventral spinal nerve
